Organism: Caenorhabditis elegans
Source: Gene Ontology annotations
Aspect: cellular component
Evidence codes: IBA biological aspect of ancestor; IDA direct assay; IEA electronic annotation

Genes annotated directly (4):
- F59C12.3 (Angiomotin_C domain-containing protein): is active in, IBA
- lin-7 (Protein lin-7 homolog): located in, IEA
- par-6 (Partitioning defective protein 6): located in, IEA
- zoo-1: is active in, IBA | located in, IDA PMID:18718757

GO term: bicellular tight junction
An occluding cell-cell junction that is composed of a branching network of sealing strands that completely encircles the apical end of each cell in an epithelial sheet; the outer leaflets of the two interacting plasma membranes are seen to be tightly apposed where sealing strands are present. Each sealing strand is composed of a long row of transmembrane adhesion proteins embedded in each of the two interacting plasma membranes.
Identifier: GO:0005923
Synonyms: zonula occludens
Parent terms: is a tight junction; part of apical junction complex
